Organism: Homo sapiens
Source: Enrichr library Azimuth 2023
Set type: marker genes of a cell type
Resource: https://azimuth.hubmapconsortium.org/

Genes (9):
ABCA8, FOLH1, LPAR1, MAP6D1, MOG, SELENOP, SLCO1A2, ST18, UGT8

Set: Motor Cortex-cluster-OPALIN+ MAP6D1+ Layer 2-6 Oligodendrocyte
